positive regulation of mitotic cell cycle, embryonic (GO:0045977)
Homo sapiens, miEAA, GO Annotations indirect mature

microRNAs (12):
hsa-let-7b-5p hsa-miR-199b-5p hsa-miR-222-3p hsa-miR-23a-3p hsa-miR-296-3p hsa-miR-381-5p hsa-miR-410-3p hsa-miR-524-5p hsa-miR-765 hsa-miR-9-3p hsa-miR-9-5p hsa-miR-92a-3p
